# actin cortical patch assembly

Organism: Nakaseomyces glabratus CBS 138
Source: Gene Ontology annotations
Aspect: biological process
Evidence codes: IEA electronic annotation

Assembly of an actin cortical patch, a discrete actin-containing structure found at the plasma membrane of fungal cells.

Genes annotated directly (2):
- CAGL0K03487g: acts upstream of or within, IEA
- CAGL0G09735g: acts upstream of or within, IEA

Identifier: GO:0000147
Parent terms: is a cellular component assembly; is a cortical actin cytoskeleton organization; is a actin cortical patch organization
